Organism: Homo sapiens
Source: miEAA, miRWalk Diseases mature

microRNAs (133):
hsa-miR-383-5p, hsa-miR-193a-5p, hsa-miR-520a-3p, hsa-miR-29a-3p, hsa-miR-532-5p, hsa-miR-23b-3p, hsa-miR-200b-3p, hsa-miR-516a-5p, hsa-miR-516a-3p, hsa-miR-203a-3p, hsa-let-7b-5p, hsa-miR-301a-3p, hsa-miR-147a, hsa-miR-146b-5p, hsa-let-7f-5p, hsa-miR-374a-5p, hsa-miR-122-5p, hsa-miR-630, hsa-miR-135b-5p, hsa-miR-216a-5p, hsa-miR-30d-5p, hsa-miR-200a-3p, hsa-miR-181d-5p, hsa-miR-31-5p, hsa-miR-140-5p,
hsa-miR-193a-3p, hsa-miR-29c-3p, hsa-miR-512-3p, hsa-miR-107, hsa-miR-193b-3p, hsa-miR-133a-3p, hsa-miR-182-5p, hsa-let-7c-5p, hsa-miR-212-3p, hsa-miR-197-3p, hsa-miR-130a-3p, hsa-miR-129-5p, hsa-miR-100-5p, hsa-miR-101-3p, hsa-miR-375-3p, hsa-miR-519c-3p, hsa-miR-151a-5p, hsa-miR-346, hsa-miR-376c-3p, hsa-miR-376a-3p, hsa-miR-205-5p, hsa-miR-9-5p, hsa-miR-17-5p, hsa-miR-223-3p, hsa-miR-183-5p,
hsa-miR-376b-3p, hsa-miR-181a-5p, hsa-let-7a-5p, hsa-miR-16-5p, hsa-miR-133b, hsa-miR-22-3p, hsa-miR-519b-3p, hsa-miR-125a-5p, hsa-miR-302b-3p, hsa-miR-596, hsa-miR-16-2-3p, hsa-miR-373-3p, hsa-miR-657, hsa-miR-1226-3p, hsa-miR-192-5p, hsa-miR-26a-5p, hsa-miR-429, hsa-miR-145-5p, hsa-miR-106b-5p, hsa-miR-222-3p, hsa-miR-376a-5p, hsa-miR-34a-5p, hsa-miR-10b-5p, hsa-miR-138-5p, hsa-miR-199a-5p,
hsa-miR-99a-5p, hsa-miR-224-5p, hsa-miR-519d-3p, hsa-miR-21-5p, hsa-miR-146a-5p, hsa-miR-424-3p, hsa-miR-93-5p, hsa-miR-18a-5p, hsa-miR-519a-3p, hsa-miR-137-3p, hsa-miR-152-3p, hsa-miR-31-3p, hsa-miR-185-5p, hsa-miR-124-3p, hsa-miR-19b-3p, hsa-miR-15a-5p, hsa-miR-181b-5p, hsa-miR-191-5p, hsa-miR-125b-5p, hsa-miR-516b-3p, hsa-miR-433-3p, hsa-miR-451a, hsa-miR-186-5p, hsa-miR-199b-5p, hsa-miR-210-3p,
hsa-miR-584-5p, hsa-let-7g-5p, hsa-miR-218-5p, hsa-miR-1258, hsa-miR-217-5p, hsa-miR-1-3p, hsa-miR-296-5p, hsa-miR-200c-3p, hsa-miR-98-5p, hsa-miR-221-3p, hsa-miR-143-3p, hsa-miR-520e-3p, hsa-miR-412-3p, hsa-miR-204-5p, hsa-miR-29b-3p, hsa-miR-7-5p, hsa-miR-489-3p, hsa-miR-184, hsa-miR-302d-3p, hsa-miR-135a-5p, hsa-miR-302c-3p, hsa-miR-19a-3p, hsa-miR-126-3p, hsa-miR-195-5p, hsa-miR-26b-5p,
hsa-miR-23a-3p, hsa-miR-24-3p, hsa-miR-302a-3p, hsa-miR-520b-3p, hsa-miR-141-3p, hsa-miR-199a-3p, hsa-miR-18a-3p, hsa-miR-181c-5p

microRNA set: Carcinoma
